Organism: Mus musculus
Source: miEAA, miRWalk GO mature

microRNAs (9):
mmu-miR-301b-3p, mmu-miR-149-5p, mmu-miR-15a-5p, mmu-miR-26a-5p, mmu-miR-324-3p, mmu-miR-7b-5p, mmu-miR-136-5p, mmu-miR-19b-3p, mmu-miR-34b-5p

microRNA set: GO0032588 trans golgi network membrane
